FOXE1 (forkhead box E1)
Homo sapiens, ChEA3 tissue library, pancreas

Content: genes co-expressed with the factor in samples of this tissue

Co-expressed genes (300):
RP11-451J24.1, CAV1, RP11-109P14.8, AC079305.5, ASS1P6, ATP6V1E1P1, RP11-267D19.2, RP11-216M21.9, ALDH7A1P3, SULT1D1P, RP11-758G22.1, COX5BP1, FLNB, UMOD, RP11-92C4.4, FABP3P2, RP11-524L6.2, VDAC1P2, RP11-272G22.2, SDC4P, ATP5F1BP1, CTD-2501O3.2, RP1-192P9.1, GAPDHP51, RP11-77P16.1,
VDAC1P10, RP11-44N17.1, PAICSP2, TMEM174, RP11-154D3.1, COX6CP16, ACTR3P3, RP11-166J22.1, EEF1A1P27, AHCYP5, RP13-75G22.1, MTATP6P14, ARL6IP1P1, RP1-136J15.5, CYCSP48, RP11-30M20.1, RP11-434I12.5, RP11-307I14.2, RP11-438O11.1, EEF1A1P15, DNM1P33, RP4-724P12.1, CALCA, OR51E1, RP3-406A7.1,
MRPL2P1, VTI1BP3, RP11-147K6.2, NEUROD6, AC005229.5, HNRNPA1P18, MTND1P26, FTH1P2, RP11-204K16.1, VDAC1P3, RP11-560G2.2, RPL7P5, ATP5MC2P1, RP5-972B16.2, GAPDHP46, SLC12A1, AHCYP7, RP11-958J22.2, PGAM1P2, AC114755.4, RP11-555H23.1, BTF3P7, MYL6P2, RP3-510O8.3, AC092573.2,
RP11-265G8.3, EIF1P4, RPS23P7, VTI1BP1, RPL7AP38, TBCAP1, AC104076.2, RP11-252C24.2, AK4P6, SDHDP2, HNRNPH1P2, COX6CP10, ATP5PBP7, VDAC1P11, CFL1P4, RP11-18B16.1, RP11-795H16.2, VDAC1P5, RAD23BP2, RP11-265B8.5, TUBB8P6, AC104651.2, DNAJA1P3, DNAJA1P5, B3GNT2P1,
VDAC2P2, SLC34A1, NUCLEOLINP2, NDUFB9P2, RP5-836E8.1, RP11-467N20.7, RP11-388B24.4, AC068137.13, ATP5F1AP7, RP11-804H8.5, SUCLG2P2, RP1-3E10.2, RP11-389O22.4, LPCAT2, RPSAP25, RP11-313E4.1, GAPDHP44, AFG3L2P1, FTH1P5, EEF1A1P17, PSAT1P2, SLC31A1P1, SEPTIN7P8, RP5-877J2.1, PEBP1P2,
CTA-714B7.4, SLC25A5P5, PHB1P10, EEF1B2P2, GAPDHP29, COP1P1, SNRPGP8, RIOK3P1, HNRNPKP1, HSPE1P9, AHCYP2, RPS4XP21, RPLP0P11, PTGES, SEPHS2P1, MTND5P10, RP11-305L7.5, RP11-429H5.1, FTH1P16, RP11-30K9.7, ITGBL1, PPP1R2P5, UBBP3, ARL2BPP2, HINT1P2,
RP11-452K20.1, RP11-572M11.2, AC111200.7, RPSAP28, RP11-438L7.3, RP11-343B5.1, IPPKP1, RP13-313G19.2, SCEL, PRKAR1AP1, C1orf116, CTD-2061E19.1, RP1-146I3.1, ACTBL2, PNKDP1, HSPA1L, NECAP1P1, WNT11, GK2, RP11-641C17.1, PMPCAP1, RP11-52I18.1, ENSAP1, ASS1P5, HSP90AB6P,
RP11-329A14.2, RP6-204F4.2, RP11-759L5.2, RP11-482L11.1, GNAI2P1, MTCYBP19, HSPA8P14, CTB-31N19.2, EMP1, RP11-481K9.4, CTAGE10P, AHCYP8, COPS5P1, CCNA1, RP11-716A19.3, RP6-218J18.2, CCT4P1, AC125238.2, RP11-543B16.2, UBE2WP1, CTC-235G5.2, PKP4P1, RPSAP31, CANT1, IFNWP19,
GAPDHP63, ALDOAP2, KCNJ1, RP11-361A23.3, CDV3P1, UBE2D3P2, EIF4A1P6, HNRNPH1P3, AF131215.1, HNRNPA1P46, HNRNPA1P74, HPRT1P2, ZBED2, PLP1, RP11-989E6.13, RP5-1158E12.2, RPL10L, DYNLL1P3, BMI1P1, EEF1A1P12, PFN1P11, RP11-347C18.1, DDX60L, CYCSP1, HMGB1P12,
CNN2P10, LPAR1, RP11-616L12.4, GPRC5A, DCBLD2, ALDOAP1, MYOF, ZFAND6P1, RP4-539M6.18, RP11-334L9.1, AC018880.2, RP13-88F20.1, POTEKP, GATA3, RPL4P4, RP11-672L10.5, BMAL2, RPL4P3, RP11-1217F2.1, KB-1205A7.1, FCF1P6, RP11-471G13.2, EEF1DP5, RP11-543E8.2, UGT1A4,
BRD7P5, GAPDHP37, SETP1, CTD-2620I22.2, CNOT7P1, VGLL1, GAPDHP40, XXBAC-B444P24.10, LAMA3, IL1A, CAV2, ATP2B2, MILR1, RPL34P33, BRWD1P1, UBBP1, SERPINB5, RPL29P24, AC010894.4, PODXL, TFDP1, CCNQP1, ANO1, RP11-730G20.2, MTCYBP12,
GPR87, RP4-580O19.2, LINC00431, ARL14EPL, ADRB2, BLOC1S2P1, TCF20, RP11-561N12.1, FHOD3, TAP2, TNS3, ADIRF, PKMP2, RP11-367J7.4, PPARG, GDA, FAM166AP7, HTR1D, RP11-1166P10.1, DPP3P1, GPX1P1, DAZAP2P1, ITGA6, RP11-8J9.5, AC009413.2
